Organism: Homo sapiens
Source: miEAA, KEGG mature

microRNAs (1141):
hsa-let-7a-3p, hsa-let-7a-5p, hsa-let-7b-5p, hsa-let-7c-5p, hsa-let-7d-5p, hsa-let-7e-5p, hsa-let-7f-5p, hsa-let-7g-5p, hsa-let-7i-5p, hsa-miR-1-3p, hsa-miR-100-5p, hsa-miR-101-3p, hsa-miR-101-5p, hsa-miR-103a-3p, hsa-miR-106a-5p, hsa-miR-106b-3p, hsa-miR-106b-5p, hsa-miR-107, hsa-miR-10a-3p, hsa-miR-1183, hsa-miR-1184, hsa-miR-1185-5p, hsa-miR-1200, hsa-miR-1207-3p, hsa-miR-1207-5p,
hsa-miR-122-5p, hsa-miR-1224-3p, hsa-miR-1225-3p, hsa-miR-1226-3p, hsa-miR-1227-3p, hsa-miR-1229-3p, hsa-miR-1233-5p, hsa-miR-1236-3p, hsa-miR-1237-3p, hsa-miR-1237-5p, hsa-miR-1238-5p, hsa-miR-124-3p, hsa-miR-124-5p, hsa-miR-1245a, hsa-miR-1245b-3p, hsa-miR-1248, hsa-miR-1249-5p, hsa-miR-1250-3p, hsa-miR-1250-5p, hsa-miR-1251-5p, hsa-miR-1252-3p, hsa-miR-1252-5p, hsa-miR-1255a, hsa-miR-1255b-5p, hsa-miR-1257,
hsa-miR-125a-3p, hsa-miR-125a-5p, hsa-miR-125b-5p, hsa-miR-126-3p, hsa-miR-126-5p, hsa-miR-1260a, hsa-miR-1260b, hsa-miR-1264, hsa-miR-1266-3p, hsa-miR-1266-5p, hsa-miR-127-5p, hsa-miR-1273c, hsa-miR-1273h-5p, hsa-miR-1275, hsa-miR-1277-5p, hsa-miR-128-3p, hsa-miR-1281, hsa-miR-1283, hsa-miR-1285-3p, hsa-miR-1286, hsa-miR-1289, hsa-miR-129-5p, hsa-miR-1290, hsa-miR-1293, hsa-miR-1296-3p,
hsa-miR-1297, hsa-miR-1301-3p, hsa-miR-1303, hsa-miR-1304-3p, hsa-miR-1304-5p, hsa-miR-1305, hsa-miR-1306-5p, hsa-miR-1307-3p, hsa-miR-130a-3p, hsa-miR-130a-5p, hsa-miR-130b-3p, hsa-miR-130b-5p, hsa-miR-132-3p, hsa-miR-1321, hsa-miR-1324, hsa-miR-133b, hsa-miR-1343-3p, hsa-miR-139-5p, hsa-miR-140-3p, hsa-miR-140-5p, hsa-miR-141-3p, hsa-miR-142-3p, hsa-miR-143-5p, hsa-miR-144-3p, hsa-miR-145-5p,
hsa-miR-1468-3p, hsa-miR-146a-3p, hsa-miR-146a-5p, hsa-miR-1470, hsa-miR-147b-3p, hsa-miR-148a-3p, hsa-miR-148a-5p, hsa-miR-148b-3p, hsa-miR-149-3p, hsa-miR-149-5p, hsa-miR-150-5p, hsa-miR-151a-3p, hsa-miR-152-3p, hsa-miR-153-5p, hsa-miR-154-3p, hsa-miR-155-5p, hsa-miR-1587, hsa-miR-15a-5p, hsa-miR-15b-3p, hsa-miR-15b-5p, hsa-miR-16-2-3p, hsa-miR-16-5p, hsa-miR-17-3p, hsa-miR-17-5p, hsa-miR-181a-2-3p,
hsa-miR-181a-5p, hsa-miR-181b-5p, hsa-miR-181c-5p, hsa-miR-181d-3p, hsa-miR-181d-5p, hsa-miR-182-5p, hsa-miR-1825, hsa-miR-1827, hsa-miR-183-5p, hsa-miR-185-3p, hsa-miR-185-5p, hsa-miR-186-3p, hsa-miR-186-5p, hsa-miR-187-5p, hsa-miR-18a-3p, hsa-miR-18a-5p, hsa-miR-190a-3p, hsa-miR-190a-5p, hsa-miR-190b-5p, hsa-miR-191-5p, hsa-miR-1910-3p, hsa-miR-1911-3p, hsa-miR-1914-3p, hsa-miR-192-5p, hsa-miR-193b-3p,
hsa-miR-193b-5p, hsa-miR-194-5p, hsa-miR-195-3p, hsa-miR-195-5p, hsa-miR-196a-5p, hsa-miR-197-3p, hsa-miR-1976, hsa-miR-198, hsa-miR-199a-5p, hsa-miR-199b-5p, hsa-miR-19a-3p, hsa-miR-19a-5p, hsa-miR-19b-1-5p, hsa-miR-19b-2-5p, hsa-miR-19b-3p, hsa-miR-200a-3p, hsa-miR-200b-3p, hsa-miR-200c-3p, hsa-miR-203a-3p, hsa-miR-204-5p, hsa-miR-205-3p, hsa-miR-205-5p, hsa-miR-2054, hsa-miR-206, hsa-miR-208a-3p,
hsa-miR-208b-3p, hsa-miR-20a-5p, hsa-miR-20b-3p, hsa-miR-20b-5p, hsa-miR-210-3p, hsa-miR-211-3p, hsa-miR-211-5p, hsa-miR-2113, hsa-miR-2114-5p, hsa-miR-2116-5p, hsa-miR-2117, hsa-miR-212-5p, hsa-miR-215-5p, hsa-miR-216a-3p, hsa-miR-216a-5p, hsa-miR-217-5p, hsa-miR-218-2-3p, hsa-miR-218-5p, hsa-miR-219a-1-3p, hsa-miR-22-3p, hsa-miR-22-5p, hsa-miR-221-3p, hsa-miR-221-5p, hsa-miR-222-3p, hsa-miR-223-5p,
hsa-miR-224-5p, hsa-miR-2278, hsa-miR-2392, hsa-miR-23a-3p, hsa-miR-23b-3p, hsa-miR-23c, hsa-miR-24-3p, hsa-miR-2467-3p, hsa-miR-2467-5p, hsa-miR-25-3p, hsa-miR-2681-5p, hsa-miR-2682-3p, hsa-miR-2682-5p, hsa-miR-26a-5p, hsa-miR-26b-5p, hsa-miR-27a-3p, hsa-miR-27a-5p, hsa-miR-27b-3p, hsa-miR-2909, hsa-miR-296-3p, hsa-miR-296-5p, hsa-miR-297, hsa-miR-298, hsa-miR-29a-3p, hsa-miR-29b-3p,
hsa-miR-29c-3p, hsa-miR-301a-3p, hsa-miR-301b-3p, hsa-miR-302a-3p, hsa-miR-302b-3p, hsa-miR-302b-5p, hsa-miR-302c-3p, hsa-miR-302c-5p, hsa-miR-302d-3p, hsa-miR-302d-5p, hsa-miR-302e, hsa-miR-302f, hsa-miR-3065-5p, hsa-miR-3074-5p, hsa-miR-30a-3p, hsa-miR-30a-5p, hsa-miR-30b-3p, hsa-miR-30b-5p, hsa-miR-30c-1-3p, hsa-miR-30c-2-3p, hsa-miR-30c-5p, hsa-miR-30d-5p, hsa-miR-30e-5p, hsa-miR-31-3p, hsa-miR-31-5p,
hsa-miR-3117-5p, hsa-miR-3120-3p, hsa-miR-3122, hsa-miR-3124-3p, hsa-miR-3125, hsa-miR-3126-5p, hsa-miR-3128, hsa-miR-3131, hsa-miR-3133, hsa-miR-3135b, hsa-miR-3136-5p, hsa-miR-3140-5p, hsa-miR-3143, hsa-miR-3145-5p, hsa-miR-3148, hsa-miR-3151-5p, hsa-miR-3153, hsa-miR-3156-3p, hsa-miR-3156-5p, hsa-miR-3157-5p, hsa-miR-3160-3p, hsa-miR-3161, hsa-miR-3162-3p, hsa-miR-3163, hsa-miR-3165,
hsa-miR-3166, hsa-miR-3167, hsa-miR-3170, hsa-miR-3173-3p, hsa-miR-3175, hsa-miR-3180-5p, hsa-miR-3182, hsa-miR-3183, hsa-miR-3184-5p, hsa-miR-3187-5p, hsa-miR-3188, hsa-miR-3189-3p, hsa-miR-3189-5p, hsa-miR-3190-3p, hsa-miR-3190-5p, hsa-miR-3192-5p, hsa-miR-3194-3p, hsa-miR-3194-5p, hsa-miR-3197, hsa-miR-32-3p, hsa-miR-32-5p, hsa-miR-3200-3p, hsa-miR-320a-3p, hsa-miR-320b, hsa-miR-320e,
hsa-miR-323a-5p, hsa-miR-324-3p, hsa-miR-324-5p, hsa-miR-325, hsa-miR-328-5p, hsa-miR-329-3p, hsa-miR-330-3p, hsa-miR-331-3p, hsa-miR-335-5p, hsa-miR-338-3p, hsa-miR-338-5p, hsa-miR-339-5p, hsa-miR-33a-3p, hsa-miR-33a-5p, hsa-miR-340-3p, hsa-miR-340-5p, hsa-miR-342-5p, hsa-miR-345-3p, hsa-miR-345-5p, hsa-miR-34a-5p, hsa-miR-34b-3p, hsa-miR-34b-5p, hsa-miR-34c-5p, hsa-miR-3605-5p, hsa-miR-3606-3p,
hsa-miR-3611, hsa-miR-3612, hsa-miR-3613-3p, hsa-miR-3614-5p, hsa-miR-3616-3p, hsa-miR-3616-5p, hsa-miR-3617-5p, hsa-miR-362-3p, hsa-miR-362-5p, hsa-miR-3620-5p, hsa-miR-3621, hsa-miR-3622a-3p, hsa-miR-3622b-3p, hsa-miR-3622b-5p, hsa-miR-363-3p, hsa-miR-363-5p, hsa-miR-3650, hsa-miR-3652, hsa-miR-3657, hsa-miR-3658, hsa-miR-365a-5p, hsa-miR-365b-5p, hsa-miR-3660, hsa-miR-3663-5p, hsa-miR-3664-3p,
hsa-miR-3666, hsa-miR-3667-3p, hsa-miR-3667-5p, hsa-miR-3668, hsa-miR-367-3p, hsa-miR-3671, hsa-miR-3674, hsa-miR-3675-3p, hsa-miR-3675-5p, hsa-miR-3678-3p, hsa-miR-3679-5p, hsa-miR-3680-3p, hsa-miR-3681-3p, hsa-miR-3683, hsa-miR-3688-3p, hsa-miR-3689a-3p, hsa-miR-3689a-5p, hsa-miR-3689b-3p, hsa-miR-3689b-5p, hsa-miR-3689c, hsa-miR-3689d, hsa-miR-3689e, hsa-miR-3689f, hsa-miR-3691-3p, hsa-miR-3714,
hsa-miR-371b-3p, hsa-miR-372-3p, hsa-miR-373-3p, hsa-miR-374a-5p, hsa-miR-374b-3p, hsa-miR-374b-5p, hsa-miR-375-3p, hsa-miR-376a-3p, hsa-miR-376b-3p, hsa-miR-377-5p, hsa-miR-378a-3p, hsa-miR-378a-5p, hsa-miR-378g, hsa-miR-380-3p, hsa-miR-381-3p, hsa-miR-382-5p, hsa-miR-383-3p, hsa-miR-3907, hsa-miR-3910, hsa-miR-3912-3p, hsa-miR-3913-5p, hsa-miR-3916, hsa-miR-3918, hsa-miR-3924, hsa-miR-3925-3p,
hsa-miR-3926, hsa-miR-3927-3p, hsa-miR-3929, hsa-miR-3934-3p, hsa-miR-3934-5p, hsa-miR-3937, hsa-miR-3938, hsa-miR-3940-3p, hsa-miR-3941, hsa-miR-3943, hsa-miR-3944-5p, hsa-miR-3973, hsa-miR-3975, hsa-miR-3976, hsa-miR-409-3p, hsa-miR-410-3p, hsa-miR-411-5p, hsa-miR-421, hsa-miR-423-3p, hsa-miR-423-5p, hsa-miR-424-5p, hsa-miR-425-5p, hsa-miR-4253, hsa-miR-4263, hsa-miR-4264,
hsa-miR-4268, hsa-miR-4270, hsa-miR-4272, hsa-miR-4274, hsa-miR-4275, hsa-miR-4278, hsa-miR-4279, hsa-miR-4280, hsa-miR-4282, hsa-miR-4283, hsa-miR-4284, hsa-miR-4286, hsa-miR-4287, hsa-miR-429, hsa-miR-4290, hsa-miR-4292, hsa-miR-4295, hsa-miR-4299, hsa-miR-4300, hsa-miR-4301, hsa-miR-4302, hsa-miR-4303, hsa-miR-4306, hsa-miR-4310, hsa-miR-4311,
hsa-miR-4319, hsa-miR-4320, hsa-miR-4323, hsa-miR-4324, hsa-miR-4325, hsa-miR-4326, hsa-miR-4327, hsa-miR-4328, hsa-miR-4329, hsa-miR-4418, hsa-miR-4421, hsa-miR-4424, hsa-miR-4428, hsa-miR-4429, hsa-miR-4430, hsa-miR-4433a-3p, hsa-miR-4433b-3p, hsa-miR-4434, hsa-miR-4436b-3p, hsa-miR-4437, hsa-miR-4439, hsa-miR-4441, hsa-miR-4447, hsa-miR-4450, hsa-miR-4453,
hsa-miR-4456, hsa-miR-4458, hsa-miR-4463, hsa-miR-4465, hsa-miR-4468, hsa-miR-4469, hsa-miR-4470, hsa-miR-4471, hsa-miR-4472, hsa-miR-4475, hsa-miR-4476, hsa-miR-4478, hsa-miR-4481, hsa-miR-4482-3p, hsa-miR-4483, hsa-miR-4484, hsa-miR-4485-5p, hsa-miR-4487, hsa-miR-4488, hsa-miR-4489, hsa-miR-4491, hsa-miR-4492, hsa-miR-4495, hsa-miR-4498, hsa-miR-4499,
hsa-miR-449a, hsa-miR-449b-5p, hsa-miR-449c-5p, hsa-miR-4500, hsa-miR-4501, hsa-miR-4504, hsa-miR-4505, hsa-miR-450a-1-3p, hsa-miR-450b-3p, hsa-miR-450b-5p, hsa-miR-4511, hsa-miR-4512, hsa-miR-4514, hsa-miR-4516, hsa-miR-4517, hsa-miR-4518, hsa-miR-4519, hsa-miR-451b, hsa-miR-4524a-3p, hsa-miR-4524a-5p, hsa-miR-4524b-3p, hsa-miR-4524b-5p, hsa-miR-4525, hsa-miR-4526, hsa-miR-4528,
hsa-miR-4531, hsa-miR-4534, hsa-miR-4538, hsa-miR-454-3p, hsa-miR-455-3p, hsa-miR-4632-5p, hsa-miR-4635, hsa-miR-4638-5p, hsa-miR-4640-5p, hsa-miR-4641, hsa-miR-4642, hsa-miR-4643, hsa-miR-4644, hsa-miR-4645-3p, hsa-miR-4645-5p, hsa-miR-4649-3p, hsa-miR-4650-3p, hsa-miR-4651, hsa-miR-4656, hsa-miR-4657, hsa-miR-4659a-5p, hsa-miR-4659b-5p, hsa-miR-466, hsa-miR-4662a-3p, hsa-miR-4664-5p,
hsa-miR-4665-5p, hsa-miR-4667-3p, hsa-miR-4667-5p, hsa-miR-4668-3p, hsa-miR-4668-5p, hsa-miR-4669, hsa-miR-4670-3p, hsa-miR-4671-3p, hsa-miR-4671-5p, hsa-miR-4672, hsa-miR-4673, hsa-miR-4675, hsa-miR-4676-5p, hsa-miR-4677-5p, hsa-miR-4680-5p, hsa-miR-4682, hsa-miR-4684-5p, hsa-miR-4685-3p, hsa-miR-4690-3p, hsa-miR-4691-3p, hsa-miR-4692, hsa-miR-4693-3p, hsa-miR-4695-3p, hsa-miR-4695-5p, hsa-miR-4696,
hsa-miR-4697-3p, hsa-miR-4697-5p, hsa-miR-4699-5p, hsa-miR-4700-3p, hsa-miR-4700-5p, hsa-miR-4706, hsa-miR-4707-5p, hsa-miR-4711-5p, hsa-miR-4712-3p, hsa-miR-4713-3p, hsa-miR-4714-3p, hsa-miR-4717-3p, hsa-miR-4719, hsa-miR-4722-3p, hsa-miR-4722-5p, hsa-miR-4723-3p, hsa-miR-4723-5p, hsa-miR-4724-3p, hsa-miR-4726-5p, hsa-miR-4728-5p, hsa-miR-4731-5p, hsa-miR-4732-3p, hsa-miR-4732-5p, hsa-miR-4733-5p, hsa-miR-4734,
hsa-miR-4738-5p, hsa-miR-4739, hsa-miR-4740-3p, hsa-miR-4741, hsa-miR-4745-5p, hsa-miR-4749-5p, hsa-miR-4753-5p, hsa-miR-4755-5p, hsa-miR-4756-5p, hsa-miR-4757-5p, hsa-miR-4758-3p, hsa-miR-4758-5p, hsa-miR-4760-3p, hsa-miR-4762-5p, hsa-miR-4763-3p, hsa-miR-4765, hsa-miR-4767, hsa-miR-4768-3p, hsa-miR-4768-5p, hsa-miR-4772-3p, hsa-miR-4773, hsa-miR-4775, hsa-miR-4776-3p, hsa-miR-4779, hsa-miR-4781-5p,
hsa-miR-4786-3p, hsa-miR-4786-5p, hsa-miR-4789-3p, hsa-miR-4790-3p, hsa-miR-4793-5p, hsa-miR-4795-3p, hsa-miR-4795-5p, hsa-miR-4797-3p, hsa-miR-4797-5p, hsa-miR-4802-3p, hsa-miR-4802-5p, hsa-miR-483-3p, hsa-miR-483-5p, hsa-miR-484, hsa-miR-485-5p, hsa-miR-486-3p, hsa-miR-487a-3p, hsa-miR-488-3p, hsa-miR-488-5p, hsa-miR-491-5p, hsa-miR-494-3p, hsa-miR-494-5p, hsa-miR-497-3p, hsa-miR-497-5p, hsa-miR-498-5p,
hsa-miR-4999-3p, hsa-miR-499a-5p, hsa-miR-5000-5p, hsa-miR-5001-5p, hsa-miR-5003-5p, hsa-miR-5004-5p, hsa-miR-5006-3p, hsa-miR-5008-3p, hsa-miR-5008-5p, hsa-miR-500a-3p, hsa-miR-500a-5p, hsa-miR-500b-5p, hsa-miR-501-5p, hsa-miR-5010-5p, hsa-miR-5011-5p, hsa-miR-503-5p, hsa-miR-504-3p, hsa-miR-505-3p, hsa-miR-505-5p, hsa-miR-506-3p, hsa-miR-506-5p, hsa-miR-507, hsa-miR-508-5p, hsa-miR-5089-3p, hsa-miR-509-3-5p,
hsa-miR-509-5p, hsa-miR-5090, hsa-miR-5092, hsa-miR-5094, hsa-miR-510-3p, hsa-miR-510-5p, hsa-miR-511-3p, hsa-miR-512-3p, hsa-miR-512-5p, hsa-miR-513a-3p, hsa-miR-513a-5p, hsa-miR-513c-3p, hsa-miR-515-5p, hsa-miR-517-5p, hsa-miR-5186, hsa-miR-5187-5p, hsa-miR-5189-3p, hsa-miR-5189-5p, hsa-miR-5192, hsa-miR-5193, hsa-miR-5194, hsa-miR-5196-3p, hsa-miR-5197-5p, hsa-miR-519a-3p, hsa-miR-519b-3p,
hsa-miR-519c-3p, hsa-miR-519d-3p, hsa-miR-519d-5p, hsa-miR-519e-5p, hsa-miR-520a-3p, hsa-miR-520a-5p, hsa-miR-520b-3p, hsa-miR-520c-3p, hsa-miR-520d-3p, hsa-miR-520e-3p, hsa-miR-520f-3p, hsa-miR-520g-3p, hsa-miR-520h, hsa-miR-525-5p, hsa-miR-526b-3p, hsa-miR-526b-5p, hsa-miR-532-3p, hsa-miR-539-5p, hsa-miR-541-3p, hsa-miR-542-3p, hsa-miR-543, hsa-miR-544a, hsa-miR-544b, hsa-miR-545-5p, hsa-miR-548a-3p,
hsa-miR-548ac, hsa-miR-548ag, hsa-miR-548ai, hsa-miR-548aj-5p, hsa-miR-548an, hsa-miR-548ao-3p, hsa-miR-548ao-5p, hsa-miR-548ar-3p, hsa-miR-548at-3p, hsa-miR-548au-3p, hsa-miR-548av-3p, hsa-miR-548aw, hsa-miR-548ax, hsa-miR-548ay-3p, hsa-miR-548az-3p, hsa-miR-548az-5p, hsa-miR-548b-3p, hsa-miR-548ba, hsa-miR-548bb-3p, hsa-miR-548c-3p, hsa-miR-548d-3p, hsa-miR-548e-3p, hsa-miR-548e-5p, hsa-miR-548f-3p, hsa-miR-548f-5p,
hsa-miR-548g-3p, hsa-miR-548g-5p, hsa-miR-548h-3p, hsa-miR-548m, hsa-miR-548n, hsa-miR-548q, hsa-miR-548s, hsa-miR-548t-5p, hsa-miR-548u, hsa-miR-548v, hsa-miR-548x-5p, hsa-miR-548z, hsa-miR-550b-2-5p, hsa-miR-550b-3p, hsa-miR-551b-5p, hsa-miR-552-3p, hsa-miR-552-5p, hsa-miR-555, hsa-miR-557, hsa-miR-558, hsa-miR-5582-3p, hsa-miR-5583-3p, hsa-miR-5585-5p, hsa-miR-5586-3p, hsa-miR-5587-3p,
hsa-miR-5588-3p, hsa-miR-5590-5p, hsa-miR-5591-5p, hsa-miR-562, hsa-miR-567, hsa-miR-5680, hsa-miR-5681a, hsa-miR-5681b, hsa-miR-5682, hsa-miR-5683, hsa-miR-5685, hsa-miR-5689, hsa-miR-5690, hsa-miR-5692a, hsa-miR-5692b, hsa-miR-5692c, hsa-miR-5693, hsa-miR-5694, hsa-miR-5695, hsa-miR-5696, hsa-miR-5697, hsa-miR-5698, hsa-miR-5699-3p, hsa-miR-5699-5p, hsa-miR-570-3p,
hsa-miR-570-5p, hsa-miR-5700, hsa-miR-5703, hsa-miR-571, hsa-miR-573, hsa-miR-574-3p, hsa-miR-574-5p, hsa-miR-575, hsa-miR-576-5p, hsa-miR-577, hsa-miR-5787, hsa-miR-579-3p, hsa-miR-584-5p, hsa-miR-585-5p, hsa-miR-586, hsa-miR-587, hsa-miR-591, hsa-miR-595, hsa-miR-599, hsa-miR-601, hsa-miR-602, hsa-miR-603, hsa-miR-605-5p, hsa-miR-6068, hsa-miR-607,
hsa-miR-6073, hsa-miR-6076, hsa-miR-6077, hsa-miR-608, hsa-miR-6085, hsa-miR-6086, hsa-miR-6089, hsa-miR-6090, hsa-miR-610, hsa-miR-611, hsa-miR-612, hsa-miR-6124, hsa-miR-6125, hsa-miR-6132, hsa-miR-6134, hsa-miR-615-3p, hsa-miR-622, hsa-miR-623, hsa-miR-625-5p, hsa-miR-627-3p, hsa-miR-628-3p, hsa-miR-628-5p, hsa-miR-629-3p, hsa-miR-630, hsa-miR-638,
hsa-miR-640, hsa-miR-641, hsa-miR-642a-3p, hsa-miR-642a-5p, hsa-miR-642b-3p, hsa-miR-646, hsa-miR-649, hsa-miR-6499-3p, hsa-miR-650, hsa-miR-6500-3p, hsa-miR-6501-3p, hsa-miR-6502-3p, hsa-miR-6507-3p, hsa-miR-6508-3p, hsa-miR-6509-3p, hsa-miR-6509-5p, hsa-miR-651-3p, hsa-miR-6511a-5p, hsa-miR-6512-3p, hsa-miR-6512-5p, hsa-miR-6513-5p, hsa-miR-6514-5p, hsa-miR-6515-3p, hsa-miR-6515-5p, hsa-miR-6516-3p,
hsa-miR-6516-5p, hsa-miR-653-5p, hsa-miR-654-5p, hsa-miR-658, hsa-miR-660-3p, hsa-miR-661, hsa-miR-663a, hsa-miR-664a-3p, hsa-miR-664b-3p, hsa-miR-665, hsa-miR-670-5p, hsa-miR-671-5p, hsa-miR-6715b-3p, hsa-miR-6719-3p, hsa-miR-6720-5p, hsa-miR-6721-5p, hsa-miR-6726-5p, hsa-miR-6727-3p, hsa-miR-6729-3p, hsa-miR-6730-3p, hsa-miR-6730-5p, hsa-miR-6731-5p, hsa-miR-6733-3p, hsa-miR-6733-5p, hsa-miR-6734-3p,
hsa-miR-6735-5p, hsa-miR-6736-3p, hsa-miR-6737-3p, hsa-miR-6737-5p, hsa-miR-6738-3p, hsa-miR-6738-5p, hsa-miR-6739-5p, hsa-miR-6742-5p, hsa-miR-6744-3p, hsa-miR-6744-5p, hsa-miR-6745, hsa-miR-6746-3p, hsa-miR-6746-5p, hsa-miR-6747-3p, hsa-miR-6747-5p, hsa-miR-6748-3p, hsa-miR-6749-3p, hsa-miR-6750-5p, hsa-miR-6751-5p, hsa-miR-6754-5p, hsa-miR-6755-5p, hsa-miR-6756-5p, hsa-miR-6758-5p, hsa-miR-6763-3p, hsa-miR-6765-3p,
hsa-miR-6765-5p, hsa-miR-6766-5p, hsa-miR-6767-5p, hsa-miR-6768-3p, hsa-miR-6768-5p, hsa-miR-6769b-3p, hsa-miR-6771-3p, hsa-miR-6775-5p, hsa-miR-6776-3p, hsa-miR-6776-5p, hsa-miR-6777-3p, hsa-miR-6777-5p, hsa-miR-6778-3p, hsa-miR-6778-5p, hsa-miR-6779-5p, hsa-miR-6780a-3p, hsa-miR-6780a-5p, hsa-miR-6781-3p, hsa-miR-6782-5p, hsa-miR-6783-3p, hsa-miR-6783-5p, hsa-miR-6784-5p, hsa-miR-6785-5p, hsa-miR-6786-5p, hsa-miR-6787-3p,
hsa-miR-6788-5p, hsa-miR-6789-5p, hsa-miR-6790-3p, hsa-miR-6791-5p, hsa-miR-6792-5p, hsa-miR-6794-3p, hsa-miR-6795-3p, hsa-miR-6795-5p, hsa-miR-6796-3p, hsa-miR-6796-5p, hsa-miR-6797-3p, hsa-miR-6797-5p, hsa-miR-6799-5p, hsa-miR-6800-3p, hsa-miR-6800-5p, hsa-miR-6802-5p, hsa-miR-6803-5p, hsa-miR-6804-3p, hsa-miR-6804-5p, hsa-miR-6805-5p, hsa-miR-6807-3p, hsa-miR-6807-5p, hsa-miR-6808-5p, hsa-miR-6809-5p, hsa-miR-6812-5p,
hsa-miR-6813-5p, hsa-miR-6814-5p, hsa-miR-6817-3p, hsa-miR-6818-5p, hsa-miR-6819-3p, hsa-miR-6819-5p, hsa-miR-6821-3p, hsa-miR-6822-3p, hsa-miR-6822-5p, hsa-miR-6824-5p, hsa-miR-6826-3p, hsa-miR-6827-3p, hsa-miR-6827-5p, hsa-miR-6829-5p, hsa-miR-6830-5p, hsa-miR-6831-5p, hsa-miR-6832-3p, hsa-miR-6832-5p, hsa-miR-6833-3p, hsa-miR-6833-5p, hsa-miR-6835-5p, hsa-miR-6836-5p, hsa-miR-6838-5p, hsa-miR-6840-3p, hsa-miR-6841-5p,
hsa-miR-6843-3p, hsa-miR-6844, hsa-miR-6845-3p, hsa-miR-6847-5p, hsa-miR-6848-3p, hsa-miR-6849-3p, hsa-miR-6851-5p, hsa-miR-6854-3p, hsa-miR-6855-5p, hsa-miR-6856-5p, hsa-miR-6857-5p, hsa-miR-6859-5p, hsa-miR-6860, hsa-miR-6862-5p, hsa-miR-6867-3p, hsa-miR-6867-5p, hsa-miR-6868-3p, hsa-miR-6870-3p, hsa-miR-6870-5p, hsa-miR-6871-3p, hsa-miR-6871-5p, hsa-miR-6873-3p, hsa-miR-6875-5p, hsa-miR-6876-5p, hsa-miR-6877-3p,
hsa-miR-6877-5p, hsa-miR-6878-3p, hsa-miR-6878-5p, hsa-miR-6879-5p, hsa-miR-6880-5p, hsa-miR-6881-3p, hsa-miR-6882-3p, hsa-miR-6883-5p, hsa-miR-6884-3p, hsa-miR-6884-5p, hsa-miR-6885-3p, hsa-miR-6885-5p, hsa-miR-6887-3p, hsa-miR-6887-5p, hsa-miR-6888-5p, hsa-miR-6889-3p, hsa-miR-6889-5p, hsa-miR-6890-3p, hsa-miR-6890-5p, hsa-miR-6891-5p, hsa-miR-6893-5p, hsa-miR-6895-3p, hsa-miR-6895-5p, hsa-miR-7-1-3p, hsa-miR-7-2-3p,
hsa-miR-7-5p, hsa-miR-708-5p, hsa-miR-7106-5p, hsa-miR-7109-3p, hsa-miR-7109-5p, hsa-miR-711, hsa-miR-7110-3p, hsa-miR-7111-3p, hsa-miR-7111-5p, hsa-miR-7112-3p, hsa-miR-7112-5p, hsa-miR-7113-3p, hsa-miR-7152-5p, hsa-miR-7154-3p, hsa-miR-7155-5p, hsa-miR-7157-3p, hsa-miR-7157-5p, hsa-miR-7159-3p, hsa-miR-7160-5p, hsa-miR-7161-3p, hsa-miR-7161-5p, hsa-miR-7162-3p, hsa-miR-744-5p, hsa-miR-758-5p, hsa-miR-760,
hsa-miR-762, hsa-miR-764, hsa-miR-766-3p, hsa-miR-766-5p, hsa-miR-767-3p, hsa-miR-769-3p, hsa-miR-769-5p, hsa-miR-7703, hsa-miR-7706, hsa-miR-7843-3p, hsa-miR-7843-5p, hsa-miR-7845-5p, hsa-miR-7846-3p, hsa-miR-7847-3p, hsa-miR-7852-3p, hsa-miR-7974, hsa-miR-7977, hsa-miR-7978, hsa-miR-802, hsa-miR-8057, hsa-miR-8059, hsa-miR-8060, hsa-miR-8064, hsa-miR-8065, hsa-miR-8070,
hsa-miR-8073, hsa-miR-8076, hsa-miR-8077, hsa-miR-8079, hsa-miR-8080, hsa-miR-8082, hsa-miR-8083, hsa-miR-8085, hsa-miR-8087, hsa-miR-8089, hsa-miR-8485, hsa-miR-873-5p, hsa-miR-874-3p, hsa-miR-876-3p, hsa-miR-876-5p, hsa-miR-877-3p, hsa-miR-877-5p, hsa-miR-887-5p, hsa-miR-889-3p, hsa-miR-892c-5p, hsa-miR-9-3p, hsa-miR-9-5p, hsa-miR-920, hsa-miR-922, hsa-miR-92a-1-5p,
hsa-miR-92a-2-5p, hsa-miR-92a-3p, hsa-miR-92b-3p, hsa-miR-93-3p, hsa-miR-93-5p, hsa-miR-935, hsa-miR-936, hsa-miR-939-3p, hsa-miR-939-5p, hsa-miR-940, hsa-miR-942-5p, hsa-miR-943, hsa-miR-944, hsa-miR-95-5p, hsa-miR-96-5p, hsa-miR-98-5p

microRNA set: Viral life cycle - HIV-1
